Organism: Homo sapiens
Source: miEAA, miRTarBase mature

microRNAs (71):
- hsa-miR-4793-3p
- hsa-miR-6765-3p
- hsa-miR-1289
- hsa-miR-146a-3p
- hsa-miR-3135b
- hsa-miR-4328
- hsa-miR-29b-1-5p
- hsa-miR-6758-3p
- hsa-miR-6753-5p
- hsa-miR-6741-3p
- hsa-miR-4284
- hsa-miR-4294
- hsa-miR-5693
- hsa-miR-4487
- hsa-miR-6864-3p
- hsa-miR-6767-3p
- hsa-miR-3198
- hsa-miR-6849-3p
- hsa-miR-139-3p
- hsa-miR-6759-3p
- hsa-miR-4694-5p
- hsa-miR-4297
- hsa-miR-760
- hsa-miR-3672
- hsa-miR-1304-3p
- hsa-miR-3160-3p
- hsa-miR-4309
- hsa-miR-641
- hsa-miR-766-3p
- hsa-miR-620
- hsa-miR-1307-3p
- hsa-miR-6890-3p
- hsa-miR-4485-5p
- hsa-miR-4497
- hsa-miR-7113-5p
- hsa-miR-558
- hsa-miR-873-3p
- hsa-miR-1270
- hsa-miR-129-5p
- hsa-miR-211-3p
- hsa-miR-3662
- hsa-miR-29b-2-5p
- hsa-miR-3692-3p
- hsa-miR-508-5p
- hsa-miR-8057
- hsa-miR-8055
- hsa-miR-4638-5p
- hsa-miR-6822-3p
- hsa-miR-1276
- hsa-miR-3180-5p
- hsa-miR-4280
- hsa-miR-6869-3p
- hsa-miR-5581-5p
- hsa-miR-4766-5p
- hsa-miR-145-5p
- hsa-miR-3649
- hsa-miR-92a-3p
- hsa-miR-4772-3p
- hsa-miR-4531
- hsa-miR-5195-3p
- hsa-miR-3121-5p
- hsa-miR-3617-5p
- hsa-miR-6776-3p
- hsa-miR-4252
- hsa-miR-6831-3p
- hsa-miR-34a-5p
- hsa-miR-6880-3p
- hsa-miR-6512-3p
- hsa-miR-6720-5p
- hsa-miR-7703
- hsa-miR-659-5p

microRNA set: HIST1H2AH
